Organism: Homo sapiens
Source: Enrichr library Jensen COMPARTMENTS
Set type: proteins located in a subcellular compartment
Resource: http://compartments.jensenlab.org/

Genes (227):
ACE, ACHE, ACRV1, ADIPOQ, AGTR1, AGTR2, AIFM2, AKT1, ALB, ALDH2, ALDH6A1, ALS2, ANXA3, ANXA5, AOC2, APAF1, APEX1, APOA1, APOE, ATP7A, BAX, BBX, BCL2L1, BDNF, BECN1,
C1orf210, C1QL3, C3, CALB1, CALM1, CALM2, CALM3, CALML3, CASP1, CASP12, CASP3, CASP8, CASP9, CAT, CCL16, CCL2, CD55, CDK2, CDKN2AIP, CIRBP, COX11, COX17, COX4I1, COXFA4L2, CP,
CRIP1, CRP, CS, CSGALNACT2, CSTB, CXCL8, CYB5A, CYB5R4, CYBA, CYBB, CYCS, CYP2E1, DDIAS, DDIT3, DECR1, DIABLO, DNM1L, DNTT, DUOX1, DUOX2, DUSP11, EDN1, ELANE, ENDOG, ENOX1,
EPX, ESAM, ESRRA, ETV7, F2, FASLG, FOXO1, FOXO3, FSD1, FTH1, FXN, GABPB1, GAPDH, GCLC, GCLM, GDPGP1, GOT2, GPD1L, GPX1, GPX2, GPX3, GPX4, GPX5, GPX6, GSR,
GSTO1, GSTO2, GSX2, GUCY1A1, GUCY1A2, GUCY1B1, GZMM, H2AX, HIC2, HIP1, HMGB1, HMOX1, HMOX2, HPGDS, HSP90AA1, HSPA1A, HSPA4, HSPA5, ICAM1, IFI30, IL1B, IL6, IMMP2L, INS, ITGAM,
KEAP1, KL, KNG1, KRT26, LOX, LPO, LTBP2, LUZP6, MAOB, MAPK3, MAPK8, MFN1, MFN2, MGAM, MICA, MMP9, MRPL38, MRTO4, MSRA, MT-CYB, MT1H, MT3, MTHFR, MYL7, MYO7B,
NCF1, NCF2, NDC80, NDUFB9, NFE2L2, NFKBIA, NGF, NOS1, NOS2, NOS3, NOX1, NOX4, NOX5, NQO1, NRF1, NUDT19, OLR1, PARP1, PAWR, PGA3, PGA4, PGA5, PHB1, PI4K2A, PLEKHB1,
PNOC, PON1, PPARG, PPARGC1A, PPIA, PPIF, PPRC1, PRDM10, PRDX5, PRDX6, PRODH, PTGS1, PTGS2, RAI14, RDH11, REN, ROMO1, SAMHD1, SELE, SELP, SIRT1, SIRT3, SIX4, SLC24A3, SLC25A39,
SLC31A2, SNCA, SOD1, SOD2, SOD3, STK32C, TF, TFAM, TGFB1, TH, TIMM44, TLR4, TNF, TP53, TPO, TRPC6, TXN, UCP1, UCP2, UCP3, UPP2, VCAM1, VDAC1, VEGFA, WDTC1,
XK, YTHDC1

Gene set: Superoxide dismutase complex
